Organism: Homo sapiens
Source: ChEA3 tissue library, lymphatic
Content: genes co-expressed with the factor in samples of this tissue

Co-expressed genes (300):
PON3, GDF15, TSKU, VIL1, NKX1-2, SLCO1B3, AFP, PDF, TM6SF2, F13B, SERPINC1, SAA4, ALB, DDX43P3, HAPLN4, AKR1B10, UGT1A9, FETUB, KNG1, KRT16P2, KRT16P1, MASP1, AHSG, KRT16P3, DKK4,
ANXA10, EVA1A, LELP1, UGT1A3, RP11-618I10.2, MUC6, CGA, PAPPA2, OPRPN, RP11-35N6.6, MTTP, CYP17A1, AC010091.1, RP11-618I10.1, F11, RP11-404G16.2, SLCO1C1, CYP8B1, RTP3, AZGP1, LRPAP1, DAO, APOH, LECT2, GAMT,
GPRC5C, PON1, KLKB1, MLXIPL, RBP4, TFR2, GSTA1, UGT2B10, CPB2, TTR, FOXA3, UNC5D, SERPINA4, AKR1C4, NR1I2, ADH1A, GALNT9, AFM, ARID3C, P2RX2, SLC1A2, DNAJC22, ADH1C, NKX2-2, ANGPTL3,
ADH4, FGL1, TM4SF5, SLC6A13, AKR1B10P1, RP11-545J16.1, GYS2, AADAC, F9, ACOX2, APOC3, APOC4, F2, ITIH1, ASB17, PRODH2, F7, TAT, TAFA5, AC007326.12, PLG, FMO3, TDO2, ANG, AC005077.14,
RP11-132A1.6, HRG, HGFAC, PKLR, CLDN15, GPR37, MUC5B, PAK3, ASGR1, SLC6A11, PFN1P11, USH1C, C3orf85, RPL39P, C2, RP11-740C1.2, TF, AKAIN1, RP11-299H22.4, C8G, GSTA7P, PFKFB1, PIPOX, RP11-134C1.1, SLC67A1,
G6PC1, FMO5, TRIM15, PPP1R3G, AOC4P, AC007325.4, GGCX, FTCD, POLR2C, RP11-404P21.9, TRIM55, GLTPD2, UGT2B4, GLYAT, CCL15, BDKRB2, PROC, KCNC2, SLC2A2, APOA1, UFSP1, APOA5, SLCO1B1, SLC38A7, PEPD,
SLC10A1, LINC03041, CHST8, AMBP, PRR9, AZGP1P2, CLDN14, DCXR, CDNF, CES2, MAGEA1, UGT1A4, CYP4F11, SLC17A3, CYP4A22, BAAT, CHST13, GABRA5, DNAAF5, AS3MT, HABP2, HGD, ECHDC3, NRTN, CLRN3,
SLC17A4, ABCG5, SLC17A1, ZFPM1, FAM47E-STBD1, RAB17, REEP6, DCDC2, CREB3L1, TM4SF4, F5, KCNJ8, PTGR1, HPN, AZGP1P1, CCL16, AC007326.9, MT1P1, AGR2, UGT2B15, CLPTM1, KCNE4, SLC38A3, A1CF, KCNJ5-AS1,
NR2F6, ZNF736P8Y, AC020983.5, SLC25A6P6, IGHV3OR16-12, PTGES3P3, RP11-215G15.4, RP11-510I21.1, ANGPTL8, SLC25A41, XXBAC-B562F10.12, IGHV3-52, TRAF6P1, AP000721.4, RP11-299H22.3, RP4-791C19.1, LYPD1, MTND4P12, C6, NCAPD2P1, RP3-514P16.1, RPS7P14, CNN3P1, PABPC1P10, HNRNPA1P12,
RP11-428G5.4, CAMSAP3, C5, PRDX4, RP5-935K16.2, PMS2P11, CTB-134H23.2, AC012066.1, RP11-347H15.2, RP1-303A1.1, RNF5P1, AC016716.1, NBPF17P, RP11-51L5.7, GMDS, RP11-314A15.2, RP11-435F17.1, SPINK14, RRS1, AC018755.16, SERBP1P5, PNKD, CDC20P1, U91328.2, ECHS1,
RP11-468N14.3, HSFX1, CYP4F12, ITIH2, AC007041.2, CTNND2, CFHR4, CXorf58, DOK4, CTD-2192J16.24, PAH, CH507-42P11.1, CXCL16, MTND4P19, JPH4, KCNU1, SCCPDH, RNF128, RP11-466F5.9, UGT2A3, RP11-485O14.1, HNF4G, BDKRB1, NRG2, C4BPB,
DDX10P2, SLC22A23, MBOAT4, UGT2B11, SLC25A15, ARSL, CYP4F2, CYP2C8, ZNF703, KRT17P4, SMOC1, DMRTC1, SPR, ARMC3, NRADDP, APOA2, APOC4-APOC2, RP11-255M6.1, CYP4A11, ACMSD, EFCAB10, ABCB4, MUC13, PAIP2B, ABCC2

Transcription factor: DMRTA1 (DMRT like family A1)
